Organism: Macaca mulatta
Source: Gene Ontology annotations
Aspect: biological process
Evidence codes: IEA electronic annotation

Genes annotated directly (2):
- SLC39A14 (solute carrier family 39 member 14): involved in, IEA
- TSPO2 (translocator protein 2): involved in, IEA

Further genes annotated to more specific terms (143):
SLC28A1, SLC7A5, SLC3A2, HCN4, SLC2A3, ATP4A, SLC27A1, TRPV6, SCNN1G, SLC9A7, SLC6A19, SLC2A7, SLC1A3, SLC9A2, LRP2, SLC9A3, SLC39A6, DHRS7C, HCN2, TRPV1, KCNJ5, SLC47A1, LRRC8B, ATP1B1, CACNA1S,
CLTRN, SLC15A1, SLC27A4, SLC2A2, SLC2A4, SLC9C2, SLC9A9, SCNN1A, SLC7A2, CACNA1E, SLC6A7, KCNJ13, ATP1A3, SLC24A4, SLC9A4, SLC1A2, SLC22A2, SLC5A6, SLC15A4, SLC6A5, ATP1B3, KCNJ4, SLC7A3, SLC5A1, ATP1A4,
SLC39A12, SLC5A2, LRRC8A, SLC9C1, SLC8A1, ATP1A1, ATP1B2, SLC2A5, KCNJ1, KCNJ2, NALF1, SLC7A1, SLC1A6, SLC38A1, KCNH2, SLC39A1, LRRC8E, SLC24A2, ATP12A, CACNA1B, SLC1A5, SLC39A3, KCNJ6, ACE2, SLC6A14,
SLC39A4, SLC9A6, SLC12A2, SLC6A1, TRPM1, SLC16A2, MRPS6, TRPV2, KCNJ3, SLC46A2, KCNJ15, SLC22A4, SLC6A9, SLC19A1, LOC715795, KCNJ11, CACNA1A, NALF2, HNF1A, SLC7A7, TRPV4, CACNA1F, KCNJ14, SLC15A2, KCNJ16,
SCNN1D, CD36, ATP4B, SLC38A3, SLC6A20, SLC1A4, CACNA1C, SLC6A6, ZDHHC7, SLC5A4, SLC46A1, SLC15A3, TRPV5, SLC7A8, KCNJ8, KCNQ1, SLC9A1, TRPV3, KCNJ9, SLC2A10, SLC12A6, CACNA1D, SLC36A1, SCNN1B, SLC39A2,
SLC39A11, SLC39A10, SLC1A1, LRRC8C, SLC9A5, SLC7A11, SLC7A4, SLC39A8, TRPM4, KCNJ10, SLC7A6, SLC39A5, SLC38A4, SLC2A1, KCNK9, KCNJ12, SLC12A7, SLC2A9

GO term: import across plasma membrane
The directed movement of some substance from outside of a cell, across the plasma membrane and into the cytosol.
Identifier: GO:0098739
Parent terms: is a transmembrane transport; is a import into cell
Child terms with annotated genes: long-chain fatty acid import across plasma membrane (3); amino acid import across plasma membrane (34); carbohydrate import across plasma membrane (17); inorganic ion import across plasma membrane (81); oligopeptide import across plasma membrane (4); cyclic-GMP-AMP transmembrane import across plasma membrane (6); nucleoside import across plasma membrane (1); folate import across plasma membrane (3); biotin import across plasma membrane (2)
